KDM4A (lysine demethylase 4A)
Homo sapiens, TransmiR v3, literature

Activated microRNAs (1):
- hsa-mir-29: LX-2, ChIP; PMID 31014673

Repressed microRNAs (1):
- hsa-mir-34a: feedback loop; PMID 24802408
